Organism: Homo sapiens
Source: Probes & Drugs

Targets (69):
- ROS1 (ROS proto-oncogene 1, receptor tyrosine kinase): biochemical pActivity 7.82
- JAK2 (Janus kinase 2): biochemical pActivity 5.28
- IRAK1 (interleukin 1 receptor associated kinase 1): biochemical pActivity 5.07
- TSSK1B (testis specific serine kinase 1B): biochemical pActivity 6.33
- FLT3 (fms related receptor tyrosine kinase 3): biochemical pActivity 5.57
- MAP2K3 (mitogen-activated protein kinase kinase 3): biochemical pActivity 6.0
- PRKD3 (protein kinase D3): biochemical pActivity 6.39
- AXL (AXL receptor tyrosine kinase): biochemical pActivity 6.52
- CSNK1D (casein kinase 1 delta): biochemical pActivity 5.46
- GRK1 (G protein-coupled receptor kinase 1): biochemical pActivity 6.08
- LRRK2 (leucine rich repeat kinase 2): biochemical pActivity 6.46
- PTK2B (protein tyrosine kinase 2 beta): biochemical pActivity 7.12
- MYLK (myosin light chain kinase): inhibitor; biochemical pActivity 7.96
- HIPK4 (homeodomain interacting protein kinase 4): biochemical pActivity 5.92
- MAP3K19 (mitogen-activated protein kinase kinase kinase 19): biochemical pActivity 6.72
- RPS6KA3 (ribosomal protein S6 kinase A3): biochemical pActivity 6.77
- TNK1 (tyrosine kinase non receptor 1): biochemical pActivity 5.82
- PTK2 (protein tyrosine kinase 2): biochemical pActivity 6.7
- GAK (cyclin G associated kinase): biochemical pActivity 6.57
- PRKD1 (protein kinase D1): biochemical pActivity 6.19
- STK33 (serine/threonine kinase 33): biochemical pActivity 7.16
- OXSR1 (oxidative stress responsive kinase 1): biochemical pActivity 5.38
- CSNK2A1 (casein kinase 2 alpha 1): biochemical pActivity 5.55
- CHEK2 (checkpoint kinase 2): biochemical pActivity 6.55
- CAMK4 (calcium/calmodulin dependent protein kinase IV): biochemical pActivity 6.33
- IGF1R (insulin like growth factor 1 receptor): inhibitor; biochemical pActivity 8.43; cellular pActivity 5.57
- RPS6KA6 (ribosomal protein S6 kinase A6): biochemical pActivity 5.52
- DYRK1A (dual specificity tyrosine phosphorylation regulated kinase 1A): biochemical pActivity 5.92
- RIOK2 (RIO kinase 2): biochemical pActivity 5.7
- PIK3CA (phosphatidylinositol-4,5-bisphosphate 3-kinase catalytic subunit alpha): inhibitor; biochemical pActivity 6.75
- FES (FES proto-oncogene, tyrosine kinase): inhibitor; biochemical pActivity 7.28
- PHKG1 (phosphorylase kinase catalytic subunit gamma 1): biochemical pActivity 5.96
- GRK7 (G protein-coupled receptor kinase 7): biochemical pActivity 6.27
- DAPK1 (death associated protein kinase 1): biochemical pActivity 6.21
- INSR (insulin receptor): inhibitor; biochemical pActivity 8.8
- STK16 (serine/threonine kinase 16): biochemical pActivity 5.14
- CSNK1E (casein kinase 1 epsilon): biochemical pActivity 6.11
- CLK1 (CDC like kinase 1): inhibitor; biochemical pActivity 6.42
- COQ8A (coenzyme Q8A): inhibitor; biochemical pActivity 5.87
- FER (FER tyrosine kinase): inhibitor; biochemical pActivity 6.87
- EGFR (epidermal growth factor receptor): biochemical pActivity 5.66
- HIPK1 (homeodomain interacting protein kinase 1): biochemical pActivity 5.89
- MERTK (MER proto-oncogene, tyrosine kinase): biochemical pActivity 5.57
- DAPK2 (death associated protein kinase 2): biochemical pActivity 5.96
- MAPK8 (mitogen-activated protein kinase 8): biochemical pActivity 5.99
- DCLK1 (doublecortin like kinase 1): biochemical pActivity 5.39
- LTK (leukocyte receptor tyrosine kinase): biochemical pActivity 8.96
- RPS6KA1 (ribosomal protein S6 kinase A1): inhibitor; biochemical pActivity 5.8
- PHKG2 (phosphorylase kinase catalytic subunit gamma 2): biochemical pActivity 5.68
- HIPK3 (homeodomain interacting protein kinase 3): biochemical pActivity 5.47
- CLK4 (CDC like kinase 4): inhibitor; biochemical pActivity 6.86
- JAK3 (Janus kinase 3): biochemical pActivity 5.33
- MAP2K4 (mitogen-activated protein kinase kinase 4): biochemical pActivity 6.04
- MAP3K7 (mitogen-activated protein kinase kinase kinase 7): biochemical pActivity 5.33
- PLK1 (polo like kinase 1): inhibitor; biochemical pActivity 5.63
- HIPK2 (homeodomain interacting protein kinase 2): biochemical pActivity 5.92
- TAOK3 (TAO kinase 3): biochemical pActivity 5.85
- ERBB4 (erb-b2 receptor tyrosine kinase 4): biochemical pActivity 5.62
- TAOK1 (TAO kinase 1): biochemical pActivity 5.48
- MAPK10 (mitogen-activated protein kinase 10): biochemical pActivity 6.3
- INSRR (insulin receptor related receptor): inhibitor; biochemical pActivity 8.07
- MAPK9 (mitogen-activated protein kinase 9): biochemical pActivity 6.28
- TTK (TTK protein kinase): biochemical pActivity 7.12
- DYRK1B (dual specificity tyrosine phosphorylation regulated kinase 1B): biochemical pActivity 6.01
- DAPK3 (death associated protein kinase 3): biochemical pActivity 5.92
- DSTYK (dual serine/threonine and tyrosine protein kinase): biochemical pActivity 5.37
- CLK2 (CDC like kinase 2): inhibitor; biochemical pActivity 6.22
- ALK (ALK receptor tyrosine kinase): inhibitor; biochemical pActivity 9.3; cellular pActivity 5.52
- RPS6KA2 (ribosomal protein S6 kinase A2): biochemical pActivity 5.54

Compound: GSK1838705
